# oculocutaneous albinism

Organism: Homo sapiens
Source: DISEASES (Jensen lab), knowledge channel; confidence from 1 to 5

A syndrome characterized by abnormal pigmentation of the skin, hair and eyes.

Genes annotated directly: confidence 5, MedlinePlus (8):
OCA2 LRMDA MC1R DCT SLC24A5 TYRP1 TYR SLC45A2

Further genes annotated to more specific terms (13):
BLOC1S3, HPS5, MITF, HPS3, BLOC1S6, LYST, DTNBP1, HPS1, AP3B1, HPS4, BLOC1S5, HPS6, AP3D1

Identifier: DOID:0050632
Synonyms: tyrosinase-negative albinism; tyrosinase-positive albinism; yellow mutant albinism
Parent terms: is a autosomal recessive disease; is a syndrome; is a Albinism
Child terms with annotated genes: Tietz syndrome (1); Syndromic Oculocutaneous Albinism (12)
